GO term: paracellular transport
Species: Canis lupus familiaris
Database: Gene Ontology annotations
Description: The directed movement of substance through the space in between adjacent cells, rather than through the cells themselves.
Identifier: GO:0160184
Parent terms: is a transport
Aspect: biological process
Evidence codes: IBA biological aspect of ancestor; IEA electronic annotation; ISS sequence or structural similarity

Genes annotated directly (3):
- CLDN10 (claudin 10): involved in, IBA
- CLDN2 (claudin 2): involved in, IBA; IEA; ISS
- CLDN4 (claudin 4): involved in, IBA

Genes annotated directly: involved in, IBA; IEA (4):
CLDN19, CLDN15, CLDN17, CLDN16
